Organism: Homo sapiens
Source: DIANA-TarBase v9 (part 2 of 2)

Targets supported by HITS-CLIP, continued:
- BAMBI (BMP and activin membrane bound inhibitor)
- BCAP29 (B cell receptor associated protein 29)
- BHMT (betaine--homocysteine S-methyltransferase)
- BLTP3A (bridge-like lipid transfer protein family member 3A)
- BMP2K (BMP2 inducible kinase)
- CCNB2 (cyclin B2)
- CKAP5 (cytoskeleton associated protein 5)
- CLCN5 (Cl-/H+ antiporter 5)
- COPG1 (coat protein complex I subunit gamma 1)
- CORO1C (coronin 1C)
- CYRIB (CYFIP related Rac1 interactor B)
- DUS4L-BCAP29 (DUS4L-BCAP29 readthrough)
- EIF4G2 (eukaryotic translation initiation factor 4 gamma 2)
- EMC8 (ER membrane protein complex subunit 8)
- ENSG00000285625
- ENSG00000285827
- ENSG00000289517
- ETF1 (eukaryotic translation termination factor 1)
- FURIN (furin, paired basic amino acid cleaving enzyme)
- FYN (FYN proto-oncogene, Src family tyrosine kinase)
- FZD6 (frizzled class receptor 6)
- GALNT1 (polypeptide N-acetylgalactosaminyltransferase 1)
- GATAD2A (GATA zinc finger domain containing 2A)
- GPD2 (glycerol-3-phosphate dehydrogenase 2)
- HMGN4 (high mobility group nucleosomal binding domain 4)
- ITIH2 (inter-alpha-trypsin inhibitor heavy chain 2)
- KIFAP3 (kinesin associated protein 3)
- LMBR1 (limb development membrane protein 1)
- MADD (MAP kinase activating death domain)
- MAL2 (mal, T cell differentiation protein 2)
- MAN1A1 (mannosidase alpha class 1A member 1)
- MAP3K2 (mitogen-activated protein kinase kinase kinase 2)
- MAPK14 (mitogen-activated protein kinase 14)
- MAT2A (methionine adenosyltransferase 2A)
- MIER1 (MIER1 transcriptional regulator)
- MT-ATP6 (mitochondrially encoded ATP synthase 6)
- MT-ND2 (mitochondrially encoded NADH dehydrogenase 2)
- MT-ND5 (mitochondrially encoded NADH dehydrogenase 5)
- NCS1 (neuronal calcium sensor 1)
- NEO1 (neogenin 1)
- OAZ1 (ornithine decarboxylase antizyme 1)
- PHF12 (PHD finger protein 12)
- PLOD3 (procollagen-lysine,2-oxoglutarate 5-dioxygenase 3)
- POLDIP3 (DNA polymerase delta interacting protein 3)
- PPAT (phosphoribosyl pyrophosphate amidotransferase)
- PPM1D (protein phosphatase, Mg2+/Mn2+ dependent 1D)
- PPP1R12A (protein phosphatase 1 regulatory subunit 12A)
- PRKDC (protein kinase, DNA-activated, catalytic subunit)
- PTBP2 (polypyrimidine tract binding protein 2)
- PYCR1 (pyrroline-5-carboxylate reductase 1)
- RPN1 (ribophorin I)
- RPRD2 (regulation of nuclear pre-mRNA domain containing 2)
- SCUBE1 (signal peptide, CUB domain and EGF like domain containing 1)
- SEMA6D (semaphorin 6D)
- SERINC3 (serine incorporator 3)
- SETMAR (SET and mariner transposase domain methyltransferase)
- SLC16A6 (solute carrier family 16 member 6)
- SLC25A5 (solute carrier family 25 member 5)
- SLC35F3 (solute carrier family 35 member F3)
- SLC4A4 (solute carrier family 4 member 4)
- SMCO4 (single-pass membrane protein with coiled-coil domains 4)
- SNU13 (small nuclear ribonucleoprotein 13)
- SP4 (Sp4 transcription factor)
- SRI (sorcin)
- SS18 (SS18 subunit of BAF chromatin remodeling complex)
- STAT5B (signal transducer and activator of transcription 5B)
- SYNGAP1 (synaptic Ras GTPase activating protein 1)
- TFAP2A (transcription factor AP-2 alpha)
- TGFBR2 (transforming growth factor beta receptor 2)
- TMEM131 (transmembrane protein 131)
- TPX2 (TPX2 microtubule nucleation factor)
- TSC22D3 (TSC22 domain family member 3)
- UBR4 (ubiquitin protein ligase E3 component n-recognin 4)
- UBXN7 (UBX domain protein 7)
- WEE1 (WEE1 G2 checkpoint kinase)
- YES1 (YES proto-oncogene 1, Src family tyrosine kinase)
- YOD1 (YOD1 deubiquitinase)
- YTHDF2 (YTH N6-methyladenosine RNA binding protein F2)
- ZFYVE9 (zinc finger FYVE-type containing 9)

Targets supported by HITS-CLIP, Luciferase Reporter Assay (1):
- ADAM10 (ADAM metallopeptidase domain 10)

Targets supported by HITS-CLIP, Microarrays (3):
- HIRA (histone cell cycle regulator)
- NPEPPS (aminopeptidase puromycin sensitive)
- WDR47 (WD repeat domain 47)

Targets supported by HITS-CLIP, Microarrays, PAR-CLIP (2):
SSR3, MTHFD2

Targets supported by HITS-CLIP, PAR-CLIP (38):
PHLPP2, TET3, CCT4, IPO5, YTHDF1, SP1, MELK, IPO7, ATP5F1A, SLC71A2, MT-CO1, PPT2, BIRC6, LBR, PTPRJ, SYNCRIP, CAPZA1, CD164, BSG, VIM, PEG10, SKIL, MAPK1, RAD23B, C22orf39,
UBAP2L, BTBD7, BAZ1B, ELK4, CLTC, TAB2, FRS2, VCPIP1, PLEKHA5, ELF1, DNAJB9, NXN, CDC50A

Targets supported by Luciferase Reporter Assay (19):
AACS AKT3 ALDOA ANK2 ANXA11 AP3M2 ATP1A2 CDK4 CYP7A1 EGLN3 FAM117B FOXP1 GALNT10 MAPK11 MECP2 TBX19 TPD52L2 TRIB1 XPO6

Targets supported by Luciferase Reporter Assay, Microarrays (1):
- NCAM1 (neural cell adhesion molecule 1)

Targets supported by Luciferase Reporter Assay, Microarrays, PAR-CLIP (1):
- FOXJ3 (forkhead box J3)

Targets supported by Luciferase Reporter Assay, PAR-CLIP (1):
- RAB11FIP1 (RAB11 family interacting protein 1)

Targets supported by Luciferase Reporter Assay, Western Blot (1):
- CCNG1 (cyclin G1)

Targets supported by Luciferase Reporter Assay, Western Blot, qPCR (1):
- PIK3CG (phosphatidylinositol-4,5-bisphosphate 3-kinase catalytic subunit gamma)

Targets supported by Microarrays (202):
A2M, ABLIM1, ABR, ADO, AGTRAP, AMZ2, APH1A, ARL2, ARSB, ART3, ASAH1, ATP13A3, ATP7A, ATRAID, B4GALT1, BATF2, BAX, BCAT2, BPGM, BRCA2, C14orf39, C1orf122, CACYBP, CBFB, CCNYL1,
CD24, CD83, CDC42EP3, CDY2B, CEACAM8, CHST12, CLEC11A, CLMP, CLSPN, CLSPN-AS1, COBLL1, CPA3, CPNE5, CREB1, CSRP1, CSTF2T, CTDNEP1, CTPS1, CWF19L1, DCP1A, DDAH1, DENND2C, DIO3, DMXL1, DNAJC18,
DYNC1H1, DZIP1L, FKBP5, FOXF2, FOXQ1, FSTL3, GET3, GNL3L, GNPDA2, GOLPH3L, GPHB5, GRB10, GSTM2, GTF2H2, GTF3C6, GTPBP8, GYS1, H1-0, HECW2, HHAT, HMOX1, HOXC13, IDS, IFNA1, KRT14,
KRT17, KRT7, LAMC1, LAMP1, LCA5, LMNB1, LRP11, LRP5, LYRM7, MAGT1, MAZ, MIR99AHG, MMGT1, MOB3B, MOSPD1, MPV17, MRPL52, MRPS10, MT4, MTM1, MYBL2, MYO5C, NAA15, NALCN, NCEH1,
NLGN3, NMNAT2, NODAL, NT5C3A, NT5DC3, NUP62CL, OCRL, OLR1, ORC2, OSBPL8, P4HA1, PAK1, PARP11, PEA15, PFKFB2, PHOX2A, PIGS, PKM, PMP22, POLR2M, POMZP3, PPP1R9B, PRMT2, PROSER1, PRTFDC1,
PTPMT1, PYGO1, RABGEF1, RAI14, RBBP5, RBM12, RERE, RLN1, RNF170, RNF182, SCN4B, SEC22B, SEH1L, SEMA3C, SEPTIN2, SERAC1, SFT2D1, SH3GLB2, SIRAL2, SLC10A3, SLC15A2, SLC19A2, SLC1A5, SLC25A19, SLC25A30,
SLC25A33, SLC35G1, SLC75A1, SLC9A1, SNX10, SOX2, SPAG9, SPTLC1, SRD5A3, SRSF6, STARD13, STAU2, STK39, STRIP2, SUCLA2, SUMO3, TAF5L, TAFA3, TANGO2, TAX1BP3, TBC1D10B, TBC1D22A, TBC1D22B, TBL1XR1, TCP11,
TDG, TGFBRAP1, TLCD3A, TLCD5, TMBIM6, TMEM164, TMEM185A, TMEM74, TMEM87A, TRAM2, TRAPPC4, TRIM29, TRIM44, TRIM65, TRMT2B, TUBA1A, TUBA3C, USP10, USP28, WDR82, XPR1, YIPF4, ZNF233, ZNF583, ZNF816-ZNF321P,
ZP3, ZSCAN4

Targets supported by Microarrays, PAR-CLIP (37):
NCDN CLIC4 MCM4 LMNB2 PPP3R1 CHST15 SOAT1 BRI3BP PHF14 RBM47 CASP7 ARL2BP NUDT3 ZNF816 ANKS1A KATNAL1 LUZP1 TIPARP FBXO21 ME2 ANKRD13C ZER1 POFUT1 PPP1CC PTP4A2
SHCBP1 MAPRE1 NDRG3 MTPN EYA4 STK24 MYBL1 ARHGAP1 WASF1 MYCBP AKAP11 GTF3C2

Targets supported by PAR-CLIP (951):
TRA2B, ACSL4, TMBIM4, JPT2, PNP, DMXL2, PSMB1, LAMP2, STXBP1, MTNAP1, DNAJC11, LRRC59, PNPLA2, OAS2, SH3GL2, PHC3, TWF1, KIF4A, FOSL2, REPIN1, CNOT6, ZIC2, LSG1, HELLS, SMARCD1,
BMI1, DCBLD1, CPSF3, DCBLD2, LTAP1, EIF3L, SEC24B, ZNF595, RHOA, HOXA13, DEF8, HSPA13, CSE1L, GYG1, CHMP1B, CERS5, H2BC18, TMX2, AHSA1, RHOF, PHF23, CLCN3, DCAF16, PRNP, PSME1,
ZNF480, PALS1, SLIRP, DHDDS, SGPP1, EEA1, MAP3K3, ATP10D, DAPK3, RANGAP1, SUPT5H, WDR91, BLOC1S6, CAMK2D, IKBIP, SIK2, MON2, PCDHGA1, PAPOLG, GATA6, TIMP3, PPIG, TRIM28, STAG1, SLC38A2,
P4HB, OXR1, ERI2, ZNF780A, DDX5, AUP1, RITA1, POC1B-GALNT4, DGKE, LARP6, IRF2BP2, MCM5, RAB5B, OBP2B, RHEBL1, SMAD7, DFFA, ZNF551, PCDHA10, LARP4B, SLC35E3, ESR1, TAF8, SHISA5, TROAP,
NLK, YWHAE, ZNF75A, TRAF7, SPATS2, CLP1, RFFL, CTSL, RPAP2, ZSWIM6, AGPS, ZNF596, BSCL2, PRDM4, CTCF, SMAD2, CSNK2A2, PPP1R15B, SGCZ, HMOX2, USP37, UBE2W, HNRNPU, IER2, H2AZ1,
DMTF1, PDZD8, PCNX1, AK3, PHGDH, UBL7, ZNF525, CDKN1B, NAIF1, THUMPD3, RNF167, PKN2, ANKIB1, GPRIN3, JUN, TTC33, SPECC1L, IDH3A, PNPO, ADIPOR1, SF3B1, SNX3, SSH2, NSMCE4A, ICE2,
AP3B1, ZNF419, ATN1, TEF, ZBTB11, YTHDF3, WDR5B, ARF3, CAV1, WDR44, ZNF268, ING3, TMEM59, PICALM, UBQLN1, IRF4, LLPH, DLAT, USP7, POGZ, SDK2, ZBTB34, ADRB1, CSMD1, NUDT21,
B4GALT2, NUP43, MRPS2, OST4, TIMP2, KNL1, ZNF507, SPOP, UBXN2B, DNM1L, UBE2G1, VPS4B, KLHDC10, KAT6B, TIFA, MED13, RBBP8, CCNA2, RAMAC, EZR, FSD1L, NDUFA11, OR8G5, EFR3A, ZNF84,
CLASP1, HIP1, RPF1, RNF38, MED10, ARHGDIA, ABCA12, ZHX1, ZNF714, CPT2, COLGALT1, ACTR6, MAN1A2, TTPAL, ZNF43, ENPP4, PAN2, INCENP, NFATC3, MSL2, UBE2K, ZNF121, DDX24, SDK1, DEGS1,
MCM7, ABI2, OTX1, GNPDA1, ATP5MC1, SMUG1, CDC42SE1, PHF19, MTX3, SACK1H, PAICS, SP3, ZNF428, BCL2L1, ZNF543, UBA2, TTLL12, ARPP19, MAGEA11, TUBG1, FOXA1, STAT3, SPG11, ZBTB21, ECT2,
ZNF227, RRM2B, HASPIN, TMEM170A, TP63, ZNF548, USP14, UGCG, NR3C1, AKAP8, ACTL6A, KDM7A, ZNF92, PELO, MOAP1, PHACTR4, LOC128125816, IFITM1, M6PR, SNX13, NUP98, MEF2D, SLC6A4, HCCS, MEX3B,
TMEM25, SARAF, TTC1, PSMG2, RAD50, FASTKD2, EEF1G, WDCP, ZNF718, SENP5, BNIP2, UCK2, FUBP3, KAT2B, YWHAB, GBP2, VWA7, RAB2B, SLC4A1AP, KDM3B, HECTD1, LINGO4, GALNT7, WASL, DNAJB14,
ASAP1, FAR1, FEM1B, ZBTB44, SHOC2, LIN7C, EMP3, ANKRD40, NET1, RAB23, PURB, DLG5, PIGW, ZNF678, TBC1D5, ARL5B, TYMS, EEF2, KIF3B, SRSF3, ZNF414, NEK3, DDI2, EPM2AIP1, CARMIL1,
ACD, CCT6A, UEVLD, SPTLC2, BPNT2, DHRS1, PIP5K1C, RNF41, MIEF1, RRP9, CMPK1, KIF5B, IQGAP2, POMGNT1, TPRKB, ACOT2, EZH1, XPO1, HNRNPUL1, DPH1, CALM3, CAPNS1, LMAN2L, RBPJ, PTBP3,
PRDM1, MXI1, SAP18, NAGA, NECAB3, SYT1, ZFP1, MSL1, HEXB, MRPL50, SLC25A26, GLB1L3, METTL8, CCDC82, APOBEC3C, IRF2, S100A11, NEK7, FAM111A, PSPH, ANKRD50, GLO1, PTPN23, CCND2, MED11,
TRRAP, OXCT1, RFC1, TXLNA, CASP3, GAPVD1, FIGN, SUPT4H1, ZNF652, IFIT1B, HP1BP3, TXNDC12, AFTPH, FBXO3, ZDHHC5, GTF3C4, BCL11A, HOXA5, KBTBD4, KMT2D, WDFY1, ZNF281, LSM3, DDHD1, KNSTRN,
MAP7D1, ZC3H4, EFHD2, SEC31A, MCU, VAMP4, YAP1, CHRAC1, ACVR2B, ITM2B, ZNF460, UQCC2, EIF3J, DARS2, UBE2H, BDP1, FICD, ORC5, EXOC1, RNF181, NUP155, MAGED1, MRPL3, ROBO2, SH3BGRL2,
TOR1AIP2, VAMP3, DCAF1, ACTN1, CAMSAP2, ZNF534, LYPLAL1, ZBTB25, SNX30, NEK9, TAPBP, PYGL, TMBIM1, AHR, NMT1, SAMSN1, YIPF6, ZBTB20, ZBTB10, DDX39B, GATD3, NEDD1, STARD9, SEC16A, DVL3,
BBS10, ASZ1, METTL21A, FBXO28, C8orf76, ASF1B, TMEM39A, INPP4B, CMTM7, PPIB, PALB2, VMP1, COMMD3, GTPBP2, PLAGL1, TSNAX, MAP4K3, MTF1, VPS51, NFIB, SOD2, DSEL, TMEM123, PTBP1, NEU3,
ADGRL2, PSMB2, ARID1A, CCAR2, STARD4, MPRIP, SIPA1L1, ZNF717, CCNJ, YY1, EMSY, FLI1, MMADHC, TAOK3, RABGAP1L, MRPL35, ZFP62, CCDC6, GEMIN2, EAF1, OSBP, AL035425.2, OGFOD1, ANKRD17, AFG3L2,
CAT, GNA11, ZNF134, ATP6V0D1, PSMA3, SF3B3, LOC128125822, PPTC7, MASTL, CERS6, GLE1, BRIP1, ALAD, CLDND1, ZNF711, CHIC1, SEPHS1, POLR1F, PHLDB2, RPS6KA5, SEC11A, BID, BAZ2A, MAP3K4, NIN,
TNFSF9, EPB41L4A, PABPC4L, PAK2, CCDC43, CREBRF, KRT10, REL, ZNF649, FAM217B, MAGI1, AGFG1, CDK16, CFAP418, ELP4, JMY, COPG2, RASSF6, DCPS, NIF3L1, YME1L1, TWSG1, TMEM135, PIK3R4, RO60,
SCAMP1, UBE4A, EML4, RXRB, KDM5B, SPATS2L, THAP4, STARD3NL, BTF3L4, PPP1R12B, FOXC1, UBN2, SIN3A, HAPSTR1, LEMD3, AGO2, EIF2S1, UBE2R2, AKTIP, ZFX, RIC1, SF3A1, RBCK1, KLK8, ELK3,
GADD45GIP1, CYB5D2, CDC6, PIGG, SETX, PSMD14, WDR48, WASHC5, ADGRG2, TOPORS, ADNP2, CNEP1R1, ZNF664, CFTR, MRPS27, TANC1, RNF111, PPARGC1A, VMA12, H2AC21, ZNF680, DHX15, WDR33, DNAAF2, MT-CO3,
DOCK4, MYO5A, SAMD9, SET, QNG1, SLC9A8, SLC71A3P, RPS11, PALM2AKAP2, ARRB2, NOTCH2, LGALSL, TMEM174, C1orf21, UBQLN2, RAB11FIP2, PEX26, MED28, PATZ1, POLR3K, PHF13, SAR1A, NR1D2, RAB35, PSMD12,
ZNF142, MTR, ERAL1, ZNF655, EPHA5, FBXO32, ACVR1, NSDHL, CCNB1, ATPAF1, SART3, PSMC1, GLCE, WTAP, DYRK3, ANP32B, ARFGEF2, CDC5L, SMCR8, ABCF2, QARS1, ZNF547, PIAS4, SWAP70, ARFIP2,
KLHL20, ST3GAL3, TBCEL, SLC25A46, LARP4, MCMBP, SLF2, UTP4, COX10, ZP4, SHLD3, TNFAIP3, CRK, AGPAT3, BAZ1A, XPO4, ATP5F1B, DCAF12, KDELR2, METAP2, PPWD1, DNAH6, ZNF253, ZC3H12C, ISCA1,
SKP2, DNAJA2, TARDBP, IK, SPATA20, CIP2A, CAST, PFKL, SLC6A15, GNB1, LANCL1, NRBP1, HACL1, HDGF, HOXC8, STING1, KLHL15, PTK7, KANSL3, DAP3, UHMK1, LRIG3, ZNF148, ZNF776, NOL11,
ZBTB41, SMC1A, MGAT4A, TIRAP, PCNX4, ABCD3, ZNF724, LRRC58, CNOT1, MICB, TNKS, SINHCAF, NUFIP2, RCC1, RFX7, ERGIC2, CEP85, SF3A2, C6orf120, MRPL10, RNF139, IGSF3, RPS23, MRPL51, CSNK2A3,
HOMEZ, SNRPC, CCNF, CCT3, SEC61A2, ADPRHL1, APC, ZBED3, PSD4, GALNTL6, RASA2, MAX, MTREX, ACVR2A, ZNF17, INTU, FZD8, PLAG1, SLC10A7, CRAT, PLPP3, MRTFB, LONRF1, HNRNPLL, ENOPH1,
RTCA, TECR, STRN4, KIF1A, TRMT61B, CDC23, LDAH, CAPRIN1, TOPBP1, ZNF730, DDX39A, MTRR, ZNF106, TNFRSF17, ORMDL1, MED12, CCDC117, TMEM245, GFRA1, COPS2, RHOT1, IP6K2, RGL1, ARNT, AGO1,
TRAF3IP2, ULK1, PPP1R10, TUBB6, PTAR1, PSMA1, FBXO5, RABL3, TMCC1, CPEB2, CYC1, COXFA4, CBX6, TANK, ZKSCAN1, GCNT4, DOCK6, CALM1, PCDH19, NID1, ZNF326, HERC1, WDFY3, USP39, ZNF317,
CHM, SIAH2, PDHX, LARP1, PPP1CA, RAD18, USP1, MOB4, EIF5A, SETD1B, SAMD8, EMC9, YIPF5, FNIP2, HIPK1, NSD2, TRIP12, SLC2A13, PDE12, RC3H1, AP1G2, CNTNAP2, GOSR1, EIF2B4, CHTF8,
PIP4P1, WRN, CHMP1A, MCOLN2, FNIP1, ZNF429, TTK, PIP5K1A, HBP1, GARRE1, VMA21, FZD3, PLK1, NUP37, DIPK2A, ARID3A, FLNA, NDUFS2, SRPRA, KIF1C, ZNF354A, DPYSL5, FRMD4B, ENSG00000254692, HMGCLL1,
TLK1, LCOR, SEMA4B, ZNF789, DRAM1, GTF2A1, ORC4, PTPN1, FSD1, RASSF9, MCPH1, TUBB, ZNF91, RMND5A, VCF1, ERCC4, CRYZ, FBLL1, RAB8A, CIAPIN1, FAABTP, SUGT1, TP53INP1, SPRED2, RRP36,
UBTD2, CAPN15, HGS, CEP192, PPP1R14C, MAGED2, FNDC3A, MBD6, TRIM39-RPP21, NOP58, SEC22C, PTEN, LATS1, ADPRM, ADAM9, GPI, ZNF514, ZNF8, CHORDC1, EXOC8, ATP2A2, ESPNL, TF, CCNT1, HAX1,
KCTD10, BOD1, MMP24OS, FBXL20, C9orf78, TMEM39B, FBXO42, PPM1G, ACIN1, NFXL1, CAPN2, ZBED8, SORBS2, BYSL, ZNF626, EMC4, H4C8, SLC35E4, PCYT1A, SPMIP4, SLMAP, EFTUD2, SMAD3, SGMS1, PCBP1,
EFCAB7, EIF3A, ADD1, ZSWIM1, C5orf34, CERS2, LY9, C1QBP, GMFB, ATP6V1D, ZSCAN2, DNAL1, SLC71A1, SOCS4, POGLUT3, H4C5, RANBP6, TSN, EIF3I, PCDHB15, DRAM2, TXNDC11, TM2D2, KDM5C, ZNF728,
HDIP1

Targets supported by PAR-CLIP, Western Blot, qPCR (2):
AKT1, MYC

Targets supported by Western Blot, qPCR (3):
- MTOR (mechanistic target of rapamycin kinase)
- E2F1 (E2F transcription factor 1)
- RPS6KB1 (ribosomal protein S6 kinase B1)

microRNA: hsa-miR-122-5p
